Organism: Homo sapiens
Source: DIANA-TarBase v9 (part 2 of 3)

Targets supported by HITS-CLIP, Microarrays, continued:
- C1orf21 (chromosome 1 open reading frame 21)
- RELN (reelin)
- NAPG (NSF attachment protein gamma)
- RNF152 (ring finger protein 152)
- CDADC1 (cytidine and dCMP deaminase domain containing 1)
- SRD5A1 (steroid 5 alpha-reductase 1)
- TADA2B (transcriptional adaptor 2B)
- ACSL1 (acyl-CoA synthetase long chain family member 1)
- SPON1 (spondin 1)
- SNAI2 (snail family transcriptional repressor 2)
- SYT1 (synaptotagmin 1)
- C6orf136 (chromosome 6 open reading frame 136)
- VLDLR (very low density lipoprotein receptor)
- ACADSB (acyl-CoA dehydrogenase short/branched chain)
- SORBS1 (sorbin and SH3 domain containing 1)
- HBEGF (heparin binding EGF like growth factor)
- CSGALNACT2 (chondroitin sulfate N-acetylgalactosaminyltransferase 2)
- GXYLT2 (glucoside xylosyltransferase 2)
- P2RX5 (purinergic receptor P2X 5)
- BANK1 (B cell scaffold protein with ankyrin repeats 1)
- ABTB3 (ankyrin repeat and BTB domain containing 3)

Targets supported by HITS-CLIP, Microarrays, PAR-CLIP (135):
ABCC1, ABHD13, ABR, AGO1, ANKRD28, ANKRD50, APOOL, ASB1, ATP2B4, BACE1, BICRA, BLTP3A, BMPR2, C1orf226, CADPS2, CAPN15, CBL, CDK6, CHD9, CHIC2, CHTF18, COLEC12, CPA4, CPEB2, CPTP,
DACH1, DENND4B, DNAJB9, DSEL, DUSP5, DYM, EARS2, EDEM1, EEF1AKMT3, EHD4, FA2H, FAM168A, FAM222B, FAM89B, FBRSL1, FKTN, FZD3, GABPB2, GARRE1, GCH1, GJC1, GNA12, GPR137B, H6PD, HACE1,
HELB, IGSF8, INTS6, IPO13, IRF2, ITPRIPL2, JADE1, JADE3, KBTBD8, KDM5B, KIF16B, LEMD3, LPCAT1, LPP, LRRC57, LRRC8B, MAFF, MAN2A1, MAP3K9, MARS2, MFHAS1, MICB, MIF4GD, MKNK1, MLLT6,
MN1, NAF1, NFIA, PCNX3, PGAP2, PLXNA1, PRKX, PTAR1, PTGFRN, REEP3, RETREG3, RNF123, RNF141, RSBN1, RSPRY1, SAV1, SEC24A, SGPP1, SH2B2, SH3RF1, SHANK2, SLC1A3, SLC25A15, SLC35A5, SLC5A3,
SLC68A1, SLC9A1, SOCS7, SPTY2D1, STRN3, STX6, SUSD6, TGFA, TGFB2, TIPARP, TMCC1, TMEM127, TMEM168, TNC, TNFAIP3, TRAPPC14, TRIM26, TSPAN5, TTLL4, UBXN2B, USP46, VEGFC, VEZT, VPS37A, WASF3,
WDCP, WDFY1, WDR36, ZBTB4, ZBTB6, ZC3H12C, ZCCHC8, ZFAND4, ZNFX1, ZSCAN25

Targets supported by HITS-CLIP, Microarrays, PAR-CLIP, Western Blot, qPCR, sRNA-Seq (2):
- BCL2L1 (BCL2 like 1)
- CCND1 (cyclin D1)

Targets supported by HITS-CLIP, Microarrays, PAR-CLIP, qCLASH (5):
TRIM8, RBSN, TXNDC11, KLF4, TMEM106B

Targets supported by HITS-CLIP, Microarrays, PAR-CLIP, qCLASH, sRNA-Seq (9):
ALG3, CDC25B, CRTAP, CTDSP1, EIF2S3, MGAT2, POLE4, RELA, TMEM97

Targets supported by HITS-CLIP, Microarrays, PAR-CLIP, sRNA-Seq (260):
TUBB, MAPKAP1, GRAMD1A, DESI1, DUS1L, TMEM184B, RRP1B, KDM3B, STAU1, ETV4, RPN2, POMP, SLC71A2, TM2D2, BCL2L12, SHISA5, MTRR, MOB1A, UBE2A, PKM, GTF2IRD1, HMGXB3, PIP4K2C, HDLBP, SLC61A1,
PHACTR4, THAP12, ENO2, MOSPD1, ACO2, SMAGP, MEPCE, GALNT2, NQO1, NUDT3, LAMC1, VPS4A, HELLS, MRPL10, MRPS2, KPNA1, RFFL, AK4, SERP1, FAM171A1, SH3GL1, PDE2A, CTDSP2, EED, LMNB1,
RMDN3, SLC27A4, METRNL, PPME1, PEX19, PLEC, GBF1, ARPC1A, DPH2, RRAS2, FN1, TIMM50, IGSF3, GPRC5A, DNAJC5, SEC24C, SH3BP4, MPI, COL4A1, GRINA, TFRC, CYB561A3, GLUL, ISG20L2, C11orf24,
MARCHF5, TGFBR2, ESYT1, ZYX, CAV1, FLNA, STX5, SLC20A1, SMARCD1, CLN3, TPGS2, TTYH3, EIF4EBP2, ALDH3A2, OAZ1, BLOC1S4, PXN, SLC35H1, OXSR1, ADPRS, RBM25, GIT1, UBA52, NOTCH2, ABL1,
HLA-E, SCARB2, SH2B3, SP1, AUP1, PTK2, ERLIN2, ADIPOR1, SEC16A, GPT2, WBP2, WARS1, COXFA4, CAPZA1, POLR2E, PSRC1, STRN4, ATP2B1, MAT2A, MARCKSL1, TIPRL, UBLCP1, MAML1, MISP, YAP1,
TSKU, SCYL2, SDC4, TSR1, POGK, CCNG1, SLC1A5, RUSC1, MGLL, EIF3D, ACBD5, DHCR7, HMGN4, MKNK2, MTHFD2, UBE2Z, URB2, DHX33, HPCAL1, BCKDK, PON2, UBQLN4, PLAGL2, MPDU1, ANXA11,
SEPTIN10, SEC61A1, OGT, LRRC41, TGOLN2, NUDT21, DCP1A, SEC23B, CAPN1, RNF20, SLC39A14, TRIM28, TMED9, LETM1, PHGDH, APLP2, BAP1, SEMA4C, AP1M1, ELK1, HEY1, CALU, ARF4, EPAS1, PPRC1,
DHCR24, SDHC, LYRM1, GYS1, PAK2, PHKB, ARL4C, EDC3, TRIP6, CHRNA5, WEE1, ANKRD52, POLR3C, LGALS3BP, NCEH1, XPR1, FOXM1, EIF2AK1, FLOT2, SKP1, GSPT1, ZNF511, BAIAP2L1, ZNF609, UBE3C,
AKT1S1, SCAP, IPO7, POLE3, COPS2, FGF13, EIF3G, DCAF12, CNPPD1, DVL3, INSIG1, TMEM214, NDC1, VASP, DDX23, LRPPRC, AGPAT1, EI24, DTYMK, UBAP1, SSR2, ERAL1, NDFIP2, DKK1, TSPAN14,
TMEM43, PPP2R1B, CPOX, FAU, BCL9L, KDM5C, NR1H2, GRB10, AGFG1, JAG1, CDC42EP4, YWHAB, PIM3, KMT5A, FSCN1, NDRG1, UBAC1, EPHX1, SERPINH1, PDE4D, TXN2, PRMT5, PIEZO1, KLHL5, RPS15A,
TRIP12, ISOC1, CDC42EP1, SCAMP2, SARS2, VAMP8, BNIP2, SLC38A2, FOSL2, HDAC3

Targets supported by HITS-CLIP, Microarrays, qCLASH (4):
INPP5B SLC35F5 SLC44A1 CMTM4

Targets supported by HITS-CLIP, Microarrays, qCLASH, sRNA-Seq (3):
ATP1B3, MAZ, U2SURP

Targets supported by HITS-CLIP, Microarrays, sRNA-Seq (118):
- ADD2 (adducin 2)
- ADO (2-aminoethanethiol dioxygenase)
- AGK (acylglycerol kinase)
- AIG1 (androgen induced 1)
- AKT1 (AKT serine/threonine kinase 1)
- ALDH18A1 (aldehyde dehydrogenase 18 family member A1)
- ALKBH2 (alkB homolog 2, alpha-ketoglutarate dependent dioxygenase)
- AMIGO2 (adhesion molecule with Ig like domain 2)
- ANAPC7 (anaphase promoting complex subunit 7)
- ARPC5L (actin related protein 2/3 complex subunit 5 like)
- ATG4C (autophagy related 4C cysteine peptidase)
- ATG7 (autophagy related 7)
- CCDC28A (coiled-coil domain containing 28A)
- CD55 (CD55 molecule (Cromer blood group))
- COL4A2 (collagen type IV alpha 2 chain)
- CRLS1 (cardiolipin synthase 1)
- CRTC3 (CREB regulated transcription coactivator 3)
- CTH (cystathionine gamma-lyase)
- DDX21 (DExD-box helicase 21)
- DDX41 (DEAD-box helicase 41)
- DMTN (dematin actin binding protein)
- DNA2 (DNA replication helicase/nuclease 2)
- DOCK5 (dedicator of cytokinesis 5)
- DOLK (dolichol kinase)
- EHD1 (EH domain containing 1)
- EIF2B3 (eukaryotic translation initiation factor 2B subunit gamma)
- EIF4E (eukaryotic translation initiation factor 4E)
- EIF4EBP1 (eukaryotic translation initiation factor 4E binding protein 1)
- EPS8 (EGFR pathway substrate 8, signaling adaptor)
- ERCC1 (ERCC excision repair 1, endonuclease non-catalytic subunit)
- ERGIC1 (endoplasmic reticulum-golgi intermediate compartment 1)
- ERP29 (endoplasmic reticulum protein 29)
- FAM107B (family with sequence similarity 107 member B)
- FUBP1 (far upstream element binding protein 1)
- GALNT7 (polypeptide N-acetylgalactosaminyltransferase 7)
- GFRA1 (GDNF family receptor alpha 1)
- GLS (glutaminase)
- GPAA1 (glycosylphosphatidylinositol anchor attachment 1)
- GPN3 (GPN-loop GTPase 3)
- GTF2E2 (general transcription factor IIE subunit 2)
- HEATR5A (HEAT repeat containing 5A)
- HSPBP1 (HSPA (Hsp70) binding protein 1)
- ID3 (inhibitor of DNA binding 3)
- IGFBP4 (insulin like growth factor binding protein 4)
- IMP4 (IMP U3 small nucleolar ribonucleoprotein 4)
- KCNG1 (potassium voltage-gated channel modifier subfamily G member 1)
- KCTD12 (potassium channel tetramerization domain containing 12)
- KRT80 (keratin 80)
- LAMB3 (laminin subunit beta 3)
- LANCL1 (LanC like glutathione S-transferase 1)
- LETMD1 (LETM1 domain containing 1)
- LIG3 (DNA ligase 3)
- MAP3K14 (mitogen-activated protein kinase kinase kinase 14)
- ME1 (malic enzyme 1)
- MLST8 (MTOR associated protein MLST8)
- MYO5C (myosin VC)
- NAT10 (N-acetyltransferase 10)
- NID1 (nidogen 1)
- OLFML2A (olfactomedin like 2A)
- PACS1 (phosphofurin acidic cluster sorting protein 1)
- PLCD3 (phospholipase C delta 3)
- PPAT (phosphoribosyl pyrophosphate amidotransferase)
- PTPA (protein phosphatase 2 phosphatase activator)
- RABGGTB (Rab geranylgeranyltransferase subunit beta)
- RABL6 (RAB, member RAS oncogene family like 6)
- RCC2 (regulator of chromosome condensation 2)
- RFC5 (replication factor C subunit 5)
- RNF114 (ring finger protein 114)
- RNF24 (ring finger protein 24)
- RO60 (Ro60, Y RNA binding protein)
- RPA1 (replication protein A1)
- RPS19BP1 (ribosomal protein S19 binding protein 1)
- RSAD1 (radical S-adenosyl methionine domain containing 1)
- S100A6 (S100 calcium binding protein A6)
- SACM1L (SAC1 like phosphatidylinositide phosphatase)
- SEL1L3 (SEL1L family member 3)
- SERPINE2 (serpin family E member 2)
- SESN2 (sestrin 2)
- SLC25A1 (solute carrier family 25 member 1)
- SLC25A19 (solute carrier family 25 member 19)
- SLC25A39 (solute carrier family 25 member 39)
- SLC29A1 (solute carrier family 29 member 1 (Augustine blood group))
- SLC33A2 (solute carrier family 33 member 2)
- SLC35A4 (solute carrier family 35 member A4)
- SLC7A2 (solute carrier family 7 member 2)
- SMC2 (structural maintenance of chromosomes 2)
- SMYD5 (SMYD family member 5)
- SNAP29 (synaptosome associated protein 29)
- SRPK1 (SRSF protein kinase 1)
- ST6GAL1 (ST6 beta-galactoside alpha-2,6-sialyltransferase 1)
- STEAP1 (STEAP family member 1)
- TAGLN (transgelin)
- TBC1D4 (TBC1 domain family member 4)
- TCF12 (transcription factor 12)
- TGFB1I1 (transforming growth factor beta 1 induced transcript 1)
- TGM2 (transglutaminase 2)
- THSD4 (thrombospondin type 1 domain containing 4)
- TIMP3 (TIMP metallopeptidase inhibitor 3)
- TM4SF1 (transmembrane 4 L six family member 1)
- TM4SF18 (transmembrane 4 L six family member 18)
- TMEM219 (transmembrane protein 219)
- TMEM41B (transmembrane protein 41B)
- TOMM22 (translocase of outer mitochondrial membrane 22)
- TRIB2 (tribbles pseudokinase 2)
- TSN (translin)
- TTK (TTK protein kinase)
- TTLL12 (tubulin tyrosine ligase like 12)
- UBE2J1 (ubiquitin conjugating enzyme E2 J1)
- VDAC1 (voltage dependent anion channel 1)
- VMP1 (vacuole membrane protein 1)
- VPS25 (vacuolar protein sorting 25 homolog)
- VPS26A (VPS26 retromer complex component A)
- WSB1 (WD repeat and SOCS box containing 1)
- WWP1 (WW domain containing E3 ubiquitin protein ligase 1)
- XPO7 (exportin 7)
- XPOT (exportin for tRNA)
- ZDHHC16 (zDHHC palmitoyltransferase 16)
- ZDHHC9 (zDHHC palmitoyltransferase 9)

Targets supported by HITS-CLIP, PAR-CLIP (798):
ABCA2 ABCA3 ABL2 ACOX1 ACVR2B ADCY9 ADGRL1 ADGRL3 ADNP2 AFAP1 AFF1 AGAP1 AGFG2 AGO2 AGO3 AGO4 AKAP11 AKAP9 ALDH2 ALMS1 AMBRA1 AMMECR1L ANGEL2 ANKRD12 ANO8
APAF1 APC AQR AR ARAP2 ARFGEF1 ARHGAP10 ARHGAP29 ARHGAP42 ARHGEF10L ARHGEF11 ARHGEF17 ARHGEF18 ARHGEF25 ARID1B ARID2 ARID5B ARK2N ARNT ARRDC4 ARSD ASAP2 ASH1L ASIC1 ASXL2
ATAD2B ATF6 ATF7IP ATG14 ATG4B ATM ATP11A ATP11B ATP1A3 ATP7B ATR ATRN ATXN1L AUTS2 B3GALNT2 B3GLCT B4GALNT1 B4GALT6 BACH2 BAG5 BARD1 BCL2L11 BCL2L2 BCL9 BCORL1
BDP1 BICRAL BIRC6 BLTP3B BMF BMP2K BOD1L1 BPGM BRAF BRD10 BRD3 BRPF3 BRWD1 BRWD3 BSN BTBD7 BTD BTRC C18orf32 C1orf216 C21orf91 C2CD3 CACNA1H CACTIN CACUL1
CAMK2G CAMLG CAMTA2 CASD1 CBLN2 CCDC126 CCDC186 CCNJ CCNL1 CCP110 CCSAP CDC42SE2 CDCP1 CDK17 CDS2 CDYL2 CEBPA CELF2 CELSR3 CENPO CEP152 CEP97 CEPT1 CHD7 CHD8
CHDH CHST15 CHSY1 CILK1 CIT CLASP2 CLMN CLOCK CNNM2 CNOT4 CNOT6L COG8 COQ10B CP CPEB3 CPEB4 CREB1 CREBBP CRELD1 CRY2 CRYBG3 CSMD1 CSNK1G1 CSPG4 CSRNP1
CSRNP2 CTDSPL2 CTTNBP2NL CYB561D1 CYB5D1 CYP26B1 CYTH2 CYTH3 DAB2IP DAGLA DBT DCAF1 DCUN1D3 DCUN1D5 DDA1 DDI2 DDX52 DENND10 DENND4C DENND5A DEPDC5 DGKH DHODH DHX34 DHX57
DLG5 DMWD DMXL1 DNAH1 DNAJC13 DNAJC16 DNAL1 DNMBP DOCK6 DOCK9 DOP1A DOT1L DPP8 DPY19L4 DTNBP1 DUSP8 DYRK2 E2F7 EDRF1 EEF2K EFNA1 EGR3 EHMT2 EIF5AL1 ELFN2
ELL ELMO1 ELP4 EMSY ENPP4 ENSG00000241489 ENSG00000254692 ENSG00000257390 ENTPD1 ENTPD2 ENTPD7 EP300 EP400 EPG5 EPOP ERBIN ERI2 ERP44 ETV1 ETV6 EVI5L EXT1 EXTL3 EYA1 FAM135A
FAM193B FAM204A FAM219A FAM53B FANCM FARP2 FBXL16 FBXL18 FBXL4 FBXO30 FBXO34 FBXO41 FBXO45 FER FHIP1A FHIP1B FLCN FLVCR1 FNDC4 FNIP1 FNIP2 FNTB FOXJ2 FOXJ3 FOXK1
FOXN3 FOXO3 FOXP2 FREM2 FYRD1 FZD5 FZD6 G2E3 GAB1 GAREM2 GAS2L3 GATAD1 GATAD2B GBP2 GDAP2 GFPT2 GGA3 GMEB1 GNA11 GNAQ GNL1 GNPTAB GOLGA1 GPATCH2 GPATCH8
GPC4 GPCPD1 GPR176 GPR180 GSK3B GTF2A1 GXYLT1 H1-3 H3-5 HAPSTR1 HDAC7 HECTD4 HELZ HERPUD2 HEYL HIF1AN HIPK2 HIPK3 HIVEP1 HTT HYCC2 IGF2R IKZF4 IKZF5 IL6R
ING2 ING4 INO80 INPP5E INSR INTS2 IQSEC1 IQSEC2 IRS2 ITGA2 ITGA4 ITSN1 JADE2 JARID2 JMY KANSL1 KANSL1L KANSL3 KAT2B KAT6A KATNB1 KBTBD6 KBTBD7 KCNMA1 KDM5D
KDM6A KDM6B KIAA0232 KIAA1549 KIAA1671 KIF18A KIF1B KIF21A KIRREL1 KITLG KLF12 KLF6 KLHL11 KLHL36 KLHL42 KMT2A KMT2C LARGE1 LARGE2 LATS1 LCA5 LCLAT1 LCMT2 LCOR LHFPL2
LIG4 LIN7C LLGL1 LMAN2L LMBR1L LMTK2 LNPEP LONP2 LPAR1 LPCAT4 LRCH4 LRIG2 LRRC1 LRRC61 LTN1 LUZP1 LYST MACROD2 MAP2K4 MAP3K1 MAP3K3 MAPK8IP2 MAPK8IP3 MAPT MARF1
MATCAP2 MAU2 MAVS MBD6 MBTPS2 MDM4 MED14 MED16 MED23 MED28 MEF2D MERTK MGA MIA3 MICAL2 MIDEAS MIER3 MIOS MKLN1 MMD MMP16 MMS22L MNT MOB3A MORC3
MR1 MSH3 MTCL1 MTCL2 MTFMT MTMR12 MTMR3 MYLIP MYO18A MYO1D MYORG MYSM1 NAPEPLD NCBP3 NCOA2 NCOA6 NDUFAF1 NEURL4 NF1 NFAT5 NFIB NFIX NFKBIL1 NFYB NIPA1
NIPAL3 NKTR NLRX1 NOL4L NOTCH1 NPAT NR1D1 NSUN3 ONECUT2 OSBPL3 OSTM1 OTUD7B OTX1 OXR1 P2RY11 PACC1 PAG1 PALS1 PAN3 PANK2 PAPOLG PARP4 PASK PATJ PAXIP1
PCDH1 PCDHA10 PCDHA9 PCDHGA12 PCDHGB6 PCGF2 PCNX1 PDE4A PDE7A PEDS1 PEDS1-UBE2V1 PER1 PHAF1 PHC3 PHF1 PHF21A PHLPP1 PHLPP2 PHRF1 PHTF2 PIAS1 PIAS4 PIGM PIGW PIK3R1
PIK3R3 PIKFYVE PKP4 PLCB1 PLCL1 PLEKHA1 PLEKHA6 PLPP1 POFUT3 POLH POMT1 POU2F1 PPAN-P2RY11 PPP1R12B PRDM2 PRKAB2 PRKACB PRKD3 PRR14L PRUNE1 PTCD2 PTCH1 PTPN14 PTPN4 PTPRG
PTPRJ PURA PXK PYGO1 RAB11FIP2 RAB22A RAB30 RAB40C RAI1 RALGAPB RAP1GAP RAPGEF2 RAPGEF6 RAPH1 RASA3 RASGRP1 RASL10B RBM18 RBM27 RBM33 RBM41 RBMS2 RBMS3 RC3H1 RC3H2
RCHY1 RCOR1 REL REV1 REV3L REXO1 RFX1 RGL1 RHOBTB2 RIC1 RICTOR RIMOC1 RNF111 RNF135 RNF168 RNF44 RNMT RNPEPL1 RPRD1B RPRD2 RPS6KA5 RREB1 RRM2B RRP8 RSBN1L
RSU1 RUBCN RUNX2 RXRB SACS SAMD8 SATB2 SBF2 SCNN1A SCRN3 SEC24B SEMA6A SEMA6B SEMA7A SENP1 SENP5 SEPSECS SERINC2 SESN3 SESTD1 SETD1B SETD2 SETX SFT2D2 SH3BGRL2
SH3BP2 SHANK3 SHROOM3 SIAH1 SIK2 SIK3 SIN3B SKI SKIL SLA SLC10A7 SLC11A2 SLC15A4 SLC16A13 SLC16A6 SLC22A23 SLC23A2 SLC25A24 SLC25A36 SLC25A37 SLC26A2 SLC30A1 SLC30A6 SLC31A2 SLC49A4
SLC60A1 SLC67A2 SLIT1 SMCR8 SMG1 SMG6 SMIM10L1 SMURF1 SMURF2 SNIP1 SNX19 SNX8 SORL1 SOS1 SOX9 SP140L SP4 SPECC1L SPEG SPG7 SPHKAP SPRED1 SPRED2 SPRY1 SREK1IP1
SSH1 STIMATE STK4 SUPT20H SYDE2 SYNGAP1 SYNJ1 SYT16 SYT2 SYT7 TADA1 TAF3 TAF4 TANC1 TAOK1 TBC1D16 TBC1D20 TBC1D30 TBK1 TBKBP1 TCF7L2 TEAD3 TECPR1 TEF TENT4B
TET1 TET3 TGFBRAP1 THEM4 TIRAP TJP1 TK2 TLK1 TLN2 TMED8 TMEM131 TMEM145 TMEM164 TMEM181 TMEM185B TMEM201 TMEM63A TMEM65 TMPPE TMTC2 TMTC3 TNKS TNRC6B TNRC6C TOR1AIP2
TOX2 TOX4 TP53BP1 TP53INP1 TP53INP2 TPCN1 TPP2 TRAK1 TRAM2 TRAPPC10 TRIB1 TRIM2 TRIM23 TRIM36 TRIM41 TRIM71 TRIP11 TRMT5 TRPM2 TRRAP TSLIG2 TSPAN18 TSPOAP1 TSPYL4 TSPYL5
TTC14 TTF2 TTPAL TUBGCP4 TUBGCP6 TULP4 TYW1 UBASH3B UBIAD1 UFSP2 UGGT1 ULK1 UNC79 UNK UNKL URB1 USP3 USP54 USP6NL UVRAG VAC14 VASN VGF VIPAS39 VPS13A
VPS13C VPS13D VPS18 VPS26B WARS2 WDR11 WDR33 WDR73 WDR81 WHAMM WIZ XYLT2 YIPF4 YLPM1 YPEL2 YTHDC2 ZBED1 ZBED4 ZBED6 ZBTB1 ZBTB20 ZBTB22 ZBTB34 ZBTB37 ZBTB43
ZBTB44 ZBTB7A ZC3H4 ZC3H6 ZC3HAV1 ZDHHC18 ZDHHC21 ZFHX3 ZFPM1 ZFY ZFYVE26 ZKSCAN1 ZMAT3 ZMIZ2 ZMYM1 ZMYM2 ZMYM3 ZNF12 ZNF124 ZNF133 ZNF136 ZNF142 ZNF148 ZNF185 ZNF318
ZNF362 ZNF425 ZNF45 ZNF460 ZNF567 ZNF574 ZNF579 ZNF592 ZNF616 ZNF618 ZNF646 ZNF652 ZNF654 ZNF710 ZNF791 ZNRF2 ZNRF3 ZSCAN26 ZSCAN29 ZSWIM6 ZSWIM8 ZXDB ZZEF1

Targets supported by HITS-CLIP, PAR-CLIP, Western Blot, sRNA-Seq (1):
- GAPDH (glyceraldehyde-3-phosphate dehydrogenase)

Targets supported by HITS-CLIP, PAR-CLIP, qCLASH (19):
- ANKRD33B (ankyrin repeat domain 33B)
- ARHGEF7 (Rho guanine nucleotide exchange factor 7)
- BCL7A (BAF chromatin remodeling complex subunit BCL7A)
- CHD2 (chromodomain helicase DNA binding protein 2)
- CRTC2 (CREB regulated transcription coactivator 2)
- DCP2 (decapping mRNA 2)
- EPHB2 (EPH receptor B2)
- FGD6 (FYVE, RhoGEF and PH domain containing 6)
- HMGA2 (high mobility group AT-hook 2)
- KANSL2 (KAT8 regulatory NSL complex subunit 2)
- MYNN (myoneurin)
- NLN (neurolysin)
- NOMO3 (NODAL modulator 3)
- RAB11FIP4 (RAB11 family interacting protein 4)
- SCAMP1 (secretory carrier membrane protein 1)
- SLC29A2 (solute carrier family 29 member 2)
- STRN (striatin)
- TMF1 (TATA element modulatory factor 1)
- ZFP36 (ZFP36 zinc finger CCCH-type)

Targets supported by HITS-CLIP, PAR-CLIP, qCLASH, sRNA-Seq (26):
- ACTN4 (actinin alpha 4)
- ARL8B (ARF like GTPase 8B)
- ATP1A1 (ATPase Na+/K+ transporting subunit alpha 1)
- BZW1 (basic leucine zipper and W2 domains 1)
- CLSTN1 (calsyntenin 1)
- DPYSL2 (dihydropyrimidinase like 2)
- LRRC58 (leucine rich repeat containing 58)
- LRRC59 (leucine rich repeat containing 59)
- MED13 (mediator complex subunit 13)
- MRPS23 (mitochondrial ribosomal protein S23)
- MT-CO1 (mitochondrially encoded cytochrome c oxidase I)
- MT-CO3 (mitochondrially encoded cytochrome c oxidase III)
- MT-ND5 (mitochondrially encoded NADH dehydrogenase 5)
- NUCKS1 (nuclear casein kinase and cyclin dependent kinase substrate 1)
- PANK3 (pantothenate kinase 3)
- RAN (RAN, member RAS oncogene family)
- SCD (stearoyl-CoA desaturase)
- SDHB (succinate dehydrogenase complex iron sulfur subunit B)
- SH3GLB1 (SH3 domain containing GRB2 like, endophilin B1)
- ST14 (ST14 transmembrane serine protease matriptase)
- SYPL1 (synaptophysin like 1)
- TCP1 (t-complex 1)
- TM9SF3 (transmembrane 9 superfamily member 3)
- UBR4 (ubiquitin protein ligase E3 component n-recognin 4)
- USP7 (ubiquitin specific peptidase 7)
- ZFP91 (ZFP91 zinc finger protein, atypical E3 ubiquitin ligase)

Targets supported by HITS-CLIP, PAR-CLIP, sRNA-Seq (1076):
BAZ1B VANGL1 MRPL38 CNOT11 SH3PXD2A WDR45B CKAP5 HEATR1 DIAPH1 FUCA1 PDZD8 PTPRA SELENON NSD3 CISH MYL6 PJA1 SEC62 FADS1 ALAS1 ATP2C1 EPRS1 DDR1 CNOT9 IGF2BP1
TMEM33 MAPRE1 ZNF644 CALCOCO2 ANXA6 ASXL1 QKI OST4 HSP90B1 NPAS2 MYCBP2 DMTF1 ZNF410 CBX2 GNPAT ATP6V0A1 NCS1 SLC16A1 NOA1 PICALM MINK1 ADAM10 TEX10 RPL8 GPBP1
NET1 HECTD1 ATIC PEG10 STX3 MTMR4 MTDH GSR ATG9A SERPINB6 TPD52L2 NOL8 DSG2 IARS2 RRM1 WAC TUBA1B PTPN1 PTBP3 ADAR CRKL DDOST SCAMP3 TRPS1 PUM2
ILRUN ZMIZ1 KDELR1 IP6K1 PTTG1IP MAL2 RBFOX2 STIP1 COPB2 B3GAT3 DHX8 QSER1 ILF3 PPP1R10 SPEN BIRC5 NUB1 CHPF ATP5PB PROSER1 SUPT7L PPM1G TENT4A DICER1 AKAP12
NDFIP1 NCOA5 KCTD20 ARCN1 NDUFC1 DCAF8 DHPS NAXD HSPA14 ADAM9 TPX2 FOS TGIF1 MAPK6 SRSF1 CKB ECPAS RLIM SERTAD3 HSPG2 TMED4 ATN1 TTC3 EIF4G2 GTSF1
ITPRID2 GOT1 RECQL4 LARP4 QSOX1 SETD1A CAPN2 CIRBP PI4KA HNRNPK SQLE PAXBP1 TMED5 MCU ARID1A TGFBR1 PABPC1 RXRA DDX56 GLUD1 POLD3 POM121C ENTPD6 HMG20A ADIPOR2
SF3A3 OS9 TOMM20 OSBPL9 MCMBP TMEM132A SMIM15 AXL MFN2 CHERP KLHL9 PPP1R12C AKAP1 MLLT10 CCAR2 ACAT1 DIMT1 FBXO21 MBD3 SETD5 ATL3 USP14 SRRM2 FIBP C6orf62
HM13 ANP32E SFN EXT2 NUMB NTAQ1 ERGIC2 TRIM33 OTUB1 ECH1 SPCS3 RBBP4 SLC35A2 NUTF2 PYGO2 SRF COL5A2 AGPAT3 ATP6AP2 NASP LBR CWC22 MZT2A POGZ ZBTB18
NCOA4 SFPQ ACIN1 H2AX MTLN GLG1 BORA GATA2 TMEM50A CREM MARCKS DERL1 NIPSNAP2 TOR1AIP1 MBOAT7 CDK1 SUZ12 PPP3R1 WWTR1 DSN1 GREB1 WDR26 MAP4K4 STC2 SUPT16H
ATAD1 RFX5 APH1A ZFP36L1 RBM23 ACLY LASP1 DNMT3B TAGLN2 EFTUD2 RPS14 NUP98 UBP1 DBNDD1 RRP9 C5orf24 ACTR2 ZNF385A DELE1 GAA PIM1 ARRDC3 TIMM17A SON CAD
DCAF11 GNA13 TMEM245 OSBPL2 EIF3E RALBP1 GOLGB1 SLC4A2 UPF2 REPIN1 BLTP2 MSH6 CDCA4 USP5 ARFGAP2 TRA2A DCTN5 DR1 USP24 CNOT1 C5orf15 CSDE1 PRPF40A S100A10 U2AF2
RNF167 CCDC117 NXF1 CCN2 JKAMP GHITM PPP4R3B SEC24D FBH1 OSBPL8 PGD NOTCH3 PPP3CA SERINC3 KMT2D SCAMP4 STK40 FBXL19 NAP1L1 ANKRD17 CNPY3 PARP2 PNRC2 HSP90AB1 PARK7
UQCRQ PSAP ECHDC1 SPTAN1 UBAP2 TFAM PPM1D MDN1 NHSL3 PXDN CYFIP2 ICE1 HYOU1 ATXN7L3 ESRP2 TRIM27 ZNF638 HUWE1 SOCS4 SLC7A5 DTL RBM47 TOP2A GANAB UNC13D
DDX18 RARG HSP90AA1 SENP3 FBXO46 NIPBL YTHDC1 CD63 HINT3 PPFIBP1 CNP LARP1 KXD1 SERF2 TXNIP RBM3 RNF185 NCOR1 PRPF19 PLXNB2 UBE2H SMG5 DHX16 SSX2IP PRRC1
DDAH1 SUPT5H CENPB SMG7 MTHFR MCM3AP GOLGA4 FAM120A MYH14 SMC1A ASCC3 CYP2S1 SUV39H2 EEF2 TFDP1 BPNT2 ELOB CNOT6 NCAPG2 RAB5C DAG1 FOXK2 PITPNA BRD4 NRAS
EXOSC10 DHX15 DNAJB1 ARHGAP1 NSMCE1 ACTR3 XRN2 BNIP3 CDK12 TOP2B ITPR3 TMEM138 GRK2 NADK GABPB1 KIAA0930 SAE1 LMNB2 ATF1 MELK HIPK1 ARHGAP5 ATG3 RRAGA GNG12
MCFD2 ZNF687 NUP188 ELOVL1 EMD FAM20B NFE2L2 PDE3A PPP5C MRTFA YBX1 RANBP6 YIF1A PMP22 NR1D2 ACACA DGCR2 PRKACA PRKDC MYO10 POLR1F ITPR1 CHMP1A TRAP1 FADD
B2M EPHA2 S100A4 KSR1 GTPBP4 EPB41L2 PPIG MIER1 SDC1 ATL2 RBBP6 ZC3H18 NFIC COMT SYF2 AP2A1 ARPP19 ANKLE2 TDG LTBR MAF1 FTSJ3 PDLIM5 SRSF5 GPI
FAM168B NR2F6 GOSR1 ELOA YWHAQ YARS1 RNF138 CAMSAP2 CCNI SETDB1 USP15 PUF60 UPF1 TRIO PTPRU ZCCHC10 LMNA CLSPN IFNAR1 CLTC SLC25A46 VAPA GINS4 DSTN NMT1
AP2M1 CABIN1 SEH1L POLDIP3 GTF3C4 GBE1 ECT2 YTHDF3 BTBD3 AVL9 CNOT12 FLNB NBR1 MARK2 HNRNPUL1 TMED7 YME1L1 AP2B1 NUP62 ITM2C UBE2Q1 SCAF11 THRAP3 RNF145 GPX4
FLII SLC16A3 MAN1B1 LSM14B DST ARL6IP4 CD151 PEX2 LONP1 ZNF480 PPP2R5E PRELID3B PRORP UBE2L3 PGRMC1 CD59 MAD2L1 FNBP4 AFDN INTS1 ADM FBXO5 PREPL PRRC2C NUP214
MYO1E POLR1C NUP210 VAMP7 CHMP4B RPL23 RPL13 RRM2 THUMPD1 TROAP DDX39A EDC4 CAPRIN1 TXNDC12 PPP6R3 PABIR2 ZFP36L2 ATF6B HEG1 CPT1A GET3 SORT1 PACSIN3 TNRC18 TRMT10C
TXNL1 NCOA3 LZTS2 SRP68 FKBP4 AP3D1 FNDC3B GNAI2 PRDM4 TPP1 MTUS1 ATP6V0B PLPBP NCAPD2 TRIM11 AGTRAP CIP2A RAB10 FURIN LAMA5 TMED2 DDB1 USP10 SPIN1 MAN1A2
PPP2R5D SS18 TAOK2 TRAPPC5 PSMG2 PAWR PERP PDIA6 PGM3 RBM12B PRKAR2A PHLDA1 EDIL3 ATP6V1G1 HSPA8 OCRL NFATC2IP SF3B3 LDLR NFATC3 FEM1B RMND5A NUCB2 SURF4 NUSAP1
TXLNA MAGED2 ZW10 LRATD2 TM9SF4 EGLN1 PEF1 MYC PNPLA6 MAPK1 GOLM1 CHD4 RBBP5 SSR3 GRB2 MDC1 NFKB2 AMD1 SHARPIN PNP ESRP1 HMCES ILK ILF2 TIMM10B
TRIOBP ACBD3 NDUFA8 DYNC1H1 MZT2B TAX1BP1 GNAS RTL10 STXBP2 TNPO2 USP22 CEP170 KIAA1191 SLC2A1 DHX37 FNDC3A PCSK9 DDX50 EAF1 CELSR2 KBTBD2 DCPH1 ASAP1 STARD4 MCM2
TCF3 FAT1 TBC1D9B STK38 CGGBP1 AIF1L OBI1 CPS1 PABPN1 BSG VIRMA NUCB1 STK24 L1CAM MESD CAPZB RPL32 KIAA2013 TP53BP2 SLC3A2 MKRN1 KAT5 NUP153 POLR3A CFL2
TOR1A SMARCAD1 FSTL1 NRP1 LRP10 DNAJB6 TXLNG SMPD4 ZNF451 SIRT1 ARL5B HSPD1 PMEPA1 PHIP NRDC ADNP ASPM GIGYF1 SIPA1L1 F11R SLC6A8 CHML SNRNP200 NDUFB9 NDUFS1
RSL1D1 ZNF703 ARHGAP23 PLK4 NUP160 BCLAF1 SLC71A1 CYB5B NPEPPS TNS3 PPIL3 UNC50 FANCD2 KLF10 RAD1 RAB11FIP1 DERL2 SMAD3 ACTL6A UBE2E1 OSBP ATXN2L PPAN MSANTD7 CBX6
PLIN3 GSS ROCK2 HMGXB4 BOP1 AP1G2 PSMB1 NUFIP2 UBAP2L NKAPD1 CLUH CHD3 RNF19A VAPB TMPO MRPS16 SYNCRIP HGS SCP2 ZNF24 TMEM135 RFXANK PALLD PLEKHM2 VRK3
OGFOD1 GNB4 GATD1 NONO MAP4 DEK PAPOLA BTG3 SFXN1 UIMC1 RNF213 SDC3 UBFD1 ACTR1B EIF5A ERBB2 VARS1 HDAC1 YWHAG LIPA ANKFY1 RRBP1 MTF2 RAD21 RNASET2
G3BP1 THBS1 NOMO2 SP3 GGA1 VTI1B H2BC4 LOC128125822 PEA15 ENAH TMEM179B SC5D ARF3 NEDD9 BCOR DDX46 CLU SACK1H JUP SREBF2 NARS1 NCOR2 BCAS3 SEPTIN2 UBE2G1
RAPGEF1 SF3A1 RPL11 PIK3R2 RNF5 EIF5 FIP1L1 HNRNPR BCL7B MPZL1 RBMS1 ARPC3 GCN1 CHP1 SF3B1 C9orf78 XPO5 LIMCH1 NOP2 SLC12A2 LRRC8A MEAF6 GCLM DDX47 ADH5
PTBP1 PRC1 MKI67 GTF3C2 SEC61B SYMPK ACOT7 PGK1 NADK2 MYBBP1A TOMM70 ZCCHC3 SCRN1 DIDO1 KMT5B AURKA UBN1 LAMP1 PGM1 TNKS2 WAPL GLYR1 IARS1 DHX9 RDH11
SLC38A1 MPRIP SPECC1 SPATS2 RAC3 TNK2 KRT7 COQ6 HOXB9 SCRIB TNPO1 PPM1F CCT4 TMED3 ATAD2 CORO1C CREB3L2 R3HDM1 BAZ2A NIBAN2 RETREG2 G6PD PRPF38A CBX1 MARCHF6
OGDH ZDHHC7 ADCY3 SDCBP LZIC ATP5F1B DIAPH3 UBA1 ABHD12 SMARCC2 PPP1CC PFKL DNAJA3 MAN1A1 AP1G1 EIF3L ACTB UBALD1 RBM39 TMEM109 GTPBP10 MYH9 SMC5 CBFA2T3 ELAC2
PAICS KIF11 PLEKHG3 CPSF7 WNK1 STT3A HSPH1 ZHX1 IGF2BP3 CUX1 SRCAP MLLT1 PTPN11 KCMF1 MMGT1 SPINDOC UNG PIP4K2A CDKN2AIP UBE3A ATXN7L3B ZKSCAN8 DDX55 MACROH2A1 ADGRG1
MARCHF7 G3BP2 DNAJA1 USP36 ELF1 BAG6 SLC7A6 UBE2O BRD2 CSE1L RIF1 HERPUD1 ZNF281 LAP3 B4GALT2 WDR6 GORASP2 TPI1 H2BC5 ARHGEF12 DSP MOAP1 GNB1 PLBD2 NSD1
ASPH CSRP1 COPE CD47 ARL4A PTPRK USP32 SRRM1 XPO6 DENND11 E2F4 CTSD MFSD12 PSMD6 TTC17 TMOD3 VCP CCNA2 PDCD6IP PUM1 CNIH4 PSMB7 LARS1 KPNB1 ZC3H13
PSMA3 GRSF1 AGTPBP1 CCDC6 IVNS1ABP VMA21 RAB1A RAB7A DPAGT1 TIMM8B HMGB2 WDR48 EIF4B RARS1 KIF2A TMEM259 TPM4 DHX29 IGBP1 HMGCS1 KIF5B TKT PRKCSH CLPTM1 PVR
GMFB TCERG1 RUVBL1 PPM1A OGFR NISCH RAD23B CCND3 SLC39A13 DDHD2 CBX5 RAC1 ZFPL1 SERBP1 FGFR1 AP3S1 TMUB2 SIKE1 AAGAB SSBP1 DPF2 RAB2A LAMB2 UBE4A CCNT1
KDM2A NDUFB11 CPNE1 TASOR2 JUNB UCK2 AHNAK2 CMTR1 FASN DFFA SSR4 DDX39B INF2 MCM5 ANLN MRPS30 ZFX CLK3 MTSS2 PRRC2A SRPRA ARHGAP35 SPINT1 TRAPPC1 SPTSSB
PRPF8 VAMP3 H2AZ2 MED13L NSD2 CCT6A MLEC COL6A1 CANX CLIP1 SPAG9 ANKRD11 PSEN1 ACTN1 TMC6 EIF2S1 ZNF207 TEAD1 NUP155 SMNDC1 FXYD5 RPL35A PPP4R3A GNL3 PIAS3
EPS15

Targets supported by HITS-CLIP, qCLASH (5):
EPC2, GUCY1B1, MBD2, SGPP2, TMX2-CTNND1

Targets supported by HITS-CLIP, qCLASH, sRNA-Seq (12):
AMFR, CMAS, EEF1B2, GNAI3, IDS, LMO7, MT-ND4, NFX1, NOP56, PGM2, SEL1L, SMARCC1

Targets supported by HITS-CLIP, sRNA-Seq (1039):
FOXF2, MMS19, GPR107, TIAL1, ASCC2, CWF19L1, PHF19, STARD10, NUP85, RACK1, GGNBP2, STAT1, DPM1, GOLGA5, TRIM37, FANCA, NR2F2, KYNU, TMEM141, CLK2, FBRS, SAFB, ARHGAP21, TCAF1, MAP3K4,
NOP53, CIB1, DIABLO, YIPF2, PLP2, PPIC, HNRNPA3, CUL5, PDK4, USF1, METTL23, CPVL, PGP, BRIP1, MORF4L2, COX6A1, FHL2, PAIP1, DNAJC10, EIF4A2, NSL1, UBE2G2, UBR5, NRGN, ROCK1,
EHD2, CTSB, WDR1, TTC1, GTF3C3, EXOSC8, HEXIM1, LRRC47, ANKRD27, CA12, C19orf33, PTP4A1, ICMT, HSPA2, PRR11, LAMTOR1, CTR9, AMOTL1, TDP2, PMPCB, MICU1, ZDHHC5, AMZ2, PCM1, HERC1,
PIGK, SPATS2L, BHLHE40, SEC11C, PAGR1, BICC1, DCAF16, PACS2, RPS6KB1, ZER1, ACBD6, UACA, WDR43, RIOK1, CTSA, IPO5, UQCC3, GNG11, EIF3M, ZNF622, CTSC, OXCT1, FARSA, RAD54L, TARDBP,
FBLN5, PNPT1, CLCN3, EMC10, RAB32, PPP1R12A, STAT5B, IGFBP5, RAVER1, EML4, NDUFA6, WLS, SLC30A9, TGFBI, MSMO1, TRIM24, BLM, NCR3LG1, COPA, DYNC2H1, COPB1, NECAP2, TMEM208, SLC50A1, AHCTF1,
TMEM243, IREB2, FSAF1, ANXA7, P3H4, PRDX2, EWSR1, MLLT3, TUBB6, ATP6V1B2, TSG101, AKNA, PLA2G12A, SYAP1, FAR1, MADD, KCTD9, ADK, TAF11, GNB1L, NUMA1, SAP30, NDC80, MRPL45, HERC4,
ANXA2, CHPT1, TXNDC5, GMPS, MOCS2, CETN2, PTGES3, LRP5, CDC27, ZDHHC20, TARS2, LLGL2, KDM1A, PDCD4, SPTLC1, P3H1, PREX1, PPP1R15A, ENO1, FKBP8, USP8, CTBP1, MAN2B1, KHDC4, CDC42BPB,
ACTR1A, RNASEH2B, ANKH, RARA, SLC25A3, UTP11, SLC25A17, CST3, C22orf39, GALNT1, PCMT1, RHOBTB3, ARL5A, IDH2, ITGB5, SRSF10, MAPRE2, GALNT10, LARP6, MNAT1, CYRIB, WASHC5, CFAP68, CDCA8, COX11,
GJA1, SKA3, SLK, MEST, UBE2C, MED25, BAZ1A, SPTBN1, AKIRIN2, SH3KBP1, ELOVL5, RNF4, UBE2V2, FANCL, SMARCA1, BNIP3L, ROGDI, RPL9, CHMP2B, NHERF1, PDXK, WBP1, GPRASP2, ERGIC3, NRN1

microRNA: hsa-miR-7-5p
